# gusb

Organism: Homo sapiens
Source: Harmonizome dataset GeneRIF Biological Term Annotations
Set type: biological term
Association: gene-biological term associations from literature-supported statements describing functions of genes
Measurement: association by literature curation

glucuronidase, beta. This gene encodes a hydrolase that degrades glycosaminoglycans, including heparan sulfate, dermatan sulfate, and chondroitin-4,6-sulfate. The enzyme forms a homotetramer that is localized to the lysosome. Mutations in this gene result in mucopolysaccharidosis type VII. Alternative splicing results in multiple transcript variants. There are many pseudogenes of this locus in the human genome.[provided by RefSeq, May 2014] (NCBI Entrez Gene Database, 2990)

Genes (5):
UGT1A1, ATP2B4, CFTR, CES2, GUSB
